# Zfp947

Organism: Mus musculus
Source: miEAA, miRTarBase mature

microRNAs (2):
- mmu-miR-15a-5p
- mmu-miR-26a-5p
